Organism: Xenopus tropicalis
Source: Gene Ontology annotations
Aspect: molecular function
Evidence codes: IBA biological aspect of ancestor; IEA electronic annotation

Genes annotated directly (1):
- mtr (5-methyltetrahydrofolate-homocysteine methyltransferase): enables, IEA; IBA

GO term: methionine synthase activity
Catalysis of the reaction: (6S)-5-methyl-5,6,7,8-tetrahydrofolate + L-homocysteine = (6S)-5,6,7,8-tetrahydrofolate + L-methionine.
Identifier: GO:0008705
Synonyms: 5-methyltetrahydrofolate-homocysteine S-methyltransferase activity; cobalamin-dependent methionine synthase activity
Parent terms: is a S-methyltransferase activity
